oocyte/zygote/embryo maturation arrest 12
Rattus norvegicus, Rat Genome Database disease ontology annotations

An oocyte/zygote/embryo maturation arrest that is characterized by female infertility due to early embryonic arrest and that has material basis in homozygous mutation in the FBXO43 gene on chromosome 8q22.2.

Identifier: DOID:0061314
Synonyms: oocyte maturation defect 12; OOMD12; OZEMA12
Parent terms: is a autosomal recessive disease; is a oocyte/zygote/embryo maturation arrest; is a Female Infertility
Evidence codes: ISO sequence orthology

Genes annotated directly (1):
- Fbxo43 (F-box protein 43): ISO from OMIM; ISO from ClinVar PMID:25741868
